Set: TG(20:1(11Z)/20:4(8Z,11Z,14Z,17Z)/20:5(5Z,8Z,11Z,14Z,17Z))
Species: Homo sapiens
Database: Harmonizome dataset HMDB Metabolites of Enzymes
Link: http://www.hmdb.ca/metabolites/HMDB50790
Set type: metabolite
Association: protein-metabolite associations by manual literature curation
Measurement: association by literature curation

Genes (34):
APOA1, APOA4, APOA5, APOB, APOC3, APOE, CD36, CEL, CES1, CETP, CPT1A, CPT1B, CPT2, DGAT1, DGAT2, LIPA, LIPC, LIPE, LIPF, LIPG, LPL, MGLL, MOGAT1, MOGAT2, MOGAT3,
MTTP, P4HB, PLB1, PNLIP, PNLIPRP1, PNLIPRP2, PNPLA3, PNPLA4, SLC27A1
